Organism: Homo sapiens
Source: Alliance of Genome Resources disease annotations
Evidence codes: IAGP association of genotype and phenotype; IEA electronic annotation

Associated genes (11):
- TUBB4B (tubulin beta 4B class IVb): implicated via orthology, IEA based on TUB2 (Sce)
- TUBB6 (tubulin beta 6 class V): implicated via orthology, IEA based on TUB2 (Sce)
- TUBB8B (tubulin beta 8B): implicated via orthology, IEA based on TUB2 (Sce)
- TUBB (tubulin beta class I): implicated via orthology, IEA based on TUB2 (Sce)
- TUBB3 (tubulin beta 3 class III): implicated via orthology, IEA based on TUB2 (Sce)
- TUBB8 (tubulin beta 8 class VIII): implicated via orthology, IEA based on TUB2 (Sce)
- TUBB1 (tubulin beta 1 class VI): implicated via orthology, IEA based on TUB2 (Sce)
- TUBA8 (tubulin alpha 8): implicated via orthology, IEA based on Tuba8 (Mmu)
- TUBB2A (tubulin beta 2A class IIa): implicated via orthology, IEA based on TUB2 (Sce)
- TUBB2B (tubulin beta 2B class IIb): implicated, IAGP | implicated via orthology, IEA based on TUB2 (Sce), Tubb2b (Mmu)
- TUBB4A (tubulin beta 4A class IVa): implicated via orthology, IEA based on TUB2 (Sce)

Disease: complex cortical dysplasia with other brain malformations 7
A complex cortical dysplasia with other brain malformations that is characterized by abnormalities in coritcal brain development that has material basis in autosomal dominant inheritance of heterozygous mutation in the tubulin beta 2B class IIb (TUBB2B) gene on chromosome 6p25.
Identifier: DOID:0090132
Synonyms: CDCBM7; PMGYSA; polymicrogyria due to TUBB2B mutation; polymicrogyria, symmetric or asymmetric; TUBB2B-RELATED CORTICAL MALFORMATION
Parent terms: is a autosomal dominant disease; is a complex cortical dysplasia with other brain malformations
